Organism: Homo sapiens
Source: Enrichr library PanglaoDB Augmented 2021
Set type: marker genes of a cell type
Resource: https://panglaodb.se/

Genes (148):
PODN, COL16A1, CALD1, NOSTRIN, LTBP2, PAWR, PLSCR4, ROCK1, SPARC, FGF1, ADGRL4, CCR7, PLA2R1, ARID5B, CLEC14A, FSTL1, MRC1, PLPP3, NOCT, TMEM47, COL6A3, COL1A2, ITGA8, ADAMTSL4, COL15A1,
COL4A2, ABI3BP, MEF2C, LMOD1, FIBIN, THBS2, COL14A1, C1QTNF5, PDGFB, PRRX1, NR4A2, MRGPRF, ACTA2, LAMA2, C1R, PTN, LEF1, CRIM1, SOD3, FN1, FLNA, TPM1, DAB2, HMCN1, TRIP4,
FILIP1L, SFRP2, CRYAB, PALLD, YAP1, FAT4, DLC1, PDGFRA, RASD1, LUM, MYL9, ADAM33, PAMR1, DYRK1A, ANGPTL2, DDR2, TNS2, PCDH18, MIB1, ACTN1, PDGFRB, DKK3, SMARCA5, LDB2, COL3A1,
FBXL7, EHD2, EDNRA, EFEMP2, PER3, LRP5, ISLR, MFAP4, COL5A2, SRPX2, COL12A1, COL5A1, TEK, ADAMTS5, PARVA, ECM1, PHLDB1, COL6A1, TBX18, IGFBP5, SH3BGRL, AMOTL2, OGT, SNCG, CCDC80,
PLAU, LAMA4, CDH11, TIMP3, MXRA5, DCN, FBN1, EMILIN1, TNS1, POSTN, COL1A1, CSTB, GJA1, HSPG2, MYLK, THY1, SULF1, RHOJ, TAGLN, ANGPT2, PDE3A, GATA3, AKAP12, LATS2, SVEP1,
CCN2, CXCL12, BGN, FAP, ADAMTSL1, TPM2, MAP3K20, NNMT, HOPX, FMOD, MMP2, PML, ROBO4, FAM114A1, NCOA2, MEDAG, OLFML3, NID2, EFEMP1, SERPINE2, HTRA1, COL4A1, C1S

Gene set: Mesangial Cells
